Organism: Homo sapiens
Source: miEAA, miRTarBase mature

microRNAs (1):
hsa-miR-335-5p

microRNA set: YBX2
